Disease: mitochondrial complex 2 deficiency, nuclear type 3
Species: Homo sapiens
Database: GenCC gene-disease validity submissions
Identifier: MONDO:0030937

Genes (1):
- SDHD (succinate dehydrogenase complex subunit D): moderate (autosomal recessive, Ambry Genetics)
